Organism: Homo sapiens
Source: GenCC gene-disease validity submissions

Genes (2):
- NPC1 (NPC intracellular cholesterol transporter 1): supportive (autosomal recessive, Orphanet) PMID:20301473
- NPC2 (NPC intracellular cholesterol transporter 2): supportive (autosomal recessive, Orphanet) PMID:20301473

Disease: Niemann-Pick disease type C, juvenile neurologic onset
Identifier: MONDO:0016309
